Transcription factor: DOF4.7 (AT4G38000) (part 2 of 2)
Species: Arabidopsis thaliana
Database: AGRIS AtRegNet

DAP-seq targets, PMID 27203113, continued:
AT4G11040, AT4G11160, AT4G11170, AT4G11175, AT4G11190, AT4G11200, AT4G11210, AT4G11211, AT4G11290, AT4G11310, AT4G11400, AT4G11440, AT4G11790, AT4G11810, AT4G11876, AT4G11990, AT4G12050, AT4G12060, AT4G12090, AT4G12140, AT4G12275, AT4G12360, AT4G12405, AT4G12423, AT4G12426,
AT4G12432, AT4G12510, AT4G12820, AT4G12917, AT4G12950, AT4G13040, AT4G13100, AT4G13210, AT4G13400, AT4G13450, AT4G13500, AT4G13505, AT4G13530, AT4G13580, AT4G13590, AT4G13611, AT4G13620, AT4G13630, AT4G13960, AT4G13990, AT4G13992, AT4G14160, AT4G14200, AT4G14250, AT4G14301,
AT4G14345, AT4G14358, AT4G14368, AT4G14370, AT4G14380, AT4G14450, AT4G14470, AT4G14548, AT4G14615, AT4G14620, AT4G14622, AT4G14650, AT4G14661, AT4G14730, AT4G14740, AT4G14820, AT4G14990, AT4G15120, AT4G15160, AT4G15390, AT4G15620, AT4G15640, AT4G15650, AT4G15660, AT4G15690,
AT4G15720, AT4G15730, AT4G15970, AT4G15975, AT4G16008, AT4G16045, AT4G16140, AT4G16146, AT4G16200, AT4G16240, AT4G16380, AT4G16442, AT4G16447, AT4G16460, AT4G16500, AT4G16748, AT4G16750, AT4G16770, AT4G16807, AT4G16830, AT4G16920, AT4G17350, AT4G17565, AT4G17670, AT4G17780,
AT4G17900, AT4G17915, AT4G17940, AT4G17990, AT4G17998, AT4G18000, AT4G18250, AT4G18260, AT4G18282, AT4G18340, AT4G18380, AT4G18422, AT4G18530, AT4G18596, AT4G18630, AT4G18660, AT4G18815, AT4G18820, AT4G18840, AT4G18850, AT4G18900, AT4G19160, AT4G19180, AT4G19200, AT4G19220,
AT4G19380, AT4G19410, AT4G19430, AT4G19460, AT4G19500, AT4G19510, AT4G19530, AT4G19570, AT4G19670, AT4G19730, AT4G19740, AT4G19750, AT4G19780, AT4G19829, AT4G19950, AT4G20040, AT4G20095, AT4G20190, AT4G20200, AT4G20310, AT4G20320, AT4G20790, AT4G20830, AT4G20970, AT4G21240,
AT4G21360, AT4G21500, AT4G21605, AT4G21745, AT4G21910, AT4G22020, AT4G22060, AT4G22160, AT4G22212, AT4G22360, AT4G22485, AT4G22545, AT4G22580, AT4G22592, AT4G22730, AT4G22770, AT4G22785, AT4G22790, AT4G22900, AT4G23040, AT4G23370, AT4G23380, AT4G23390, AT4G23500, AT4G23740,
AT4G23770, AT4G23870, AT4G24015, AT4G24025, AT4G24050, AT4G24060, AT4G24565, AT4G24860, AT4G24973, AT4G25160, AT4G25170, AT4G25300, AT4G25310, AT4G25410, AT4G25870, AT4G26020, AT4G26130, AT4G26280, AT4G26483, AT4G26490, AT4G26630, AT4G26660, AT4G26675, AT4G27240, AT4G27350,
AT4G27435, AT4G27450, AT4G27510, AT4G27560, AT4G27590, AT4G27740, AT4G27890, AT4G27900, AT4G27980, AT4G28290, AT4G28775, AT4G28840, AT4G29035, AT4G29100, AT4G29103, AT4G29240, AT4G29650, AT4G29920, AT4G29930, AT4G30020, AT4G30040, AT4G30170, AT4G30350, AT4G30470, AT4G31100,
AT4G31240, AT4G31280, AT4G31360, AT4G31408, AT4G31880, AT4G32020, AT4G32340, AT4G32475, AT4G32510, AT4G32600, AT4G32670, AT4G32860, AT4G32990, AT4G33160, AT4G33380, AT4G33420, AT4G33440, AT4G33700, AT4G33740, AT4G33780, AT4G33840, AT4G33900, AT4G33960, AT4G34170, AT4G34588,
AT4G34630, AT4G34750, AT4G34770, AT4G34790, AT4G34950, AT4G35070, AT4G35120, AT4G35240, AT4G35810, AT4G35850, AT4G35985, AT4G35987, AT4G36105, AT4G36170, AT4G36370, AT4G36430, AT4G36460, AT4G36840, AT4G36850, AT4G36925, AT4G36970, AT4G36988, AT4G37022, AT4G37030, AT4G37080,
AT4G37100, AT4G37180, AT4G37280, AT4G37550, AT4G37608, AT4G37660, AT4G37690, AT4G37860, AT4G38660, AT4G39170, AT4G39190, AT4G39195, AT4G39240, AT4G39345, AT4G39420, AT4G39600, AT4G39670, AT4G39675, AT4G39700, AT4G39780, AT4G39840, AT4G39860, AT4G40011, AT4G40050, AT5G01010,
AT5G01030, AT5G01170, AT5G01200, AT5G01430, AT5G01720, AT5G01732, AT5G01860, AT5G01890, AT5G02330, AT5G02350, AT5G02385, AT5G02430, AT5G02480, AT5G02550, AT5G02570, AT5G02760, AT5G02890, AT5G02910, AT5G02920, AT5G03090, AT5G03130, AT5G03180, AT5G03230, AT5G03250, AT5G03330,
AT5G03590, AT5G03600, AT5G03668, AT5G03850, AT5G03990, AT5G04045, AT5G04460, AT5G04500, AT5G04550, AT5G04680, AT5G04750, AT5G04780, AT5G04860, AT5G04880, AT5G04885, AT5G05230, AT5G05657, AT5G05790, AT5G05795, AT5G05830, AT5G05840, AT5G05880, AT5G05960, AT5G06010, AT5G06020,
AT5G06043, AT5G06180, AT5G06330, AT5G06370, AT5G06470, AT5G06560, AT5G06610, AT5G06685, AT5G07040, AT5G07260, AT5G07310, AT5G07322, AT5G07330, AT5G07410, AT5G07620, AT5G07685, AT5G07740, AT5G07790, AT5G07800, AT5G07970, AT5G08240, AT5G08350, AT5G08360, AT5G09340, AT5G09345,
AT5G09445, AT5G09450, AT5G09460, AT5G09461, AT5G09462, AT5G09463, AT5G09755, AT5G09800, AT5G10040, AT5G10278, AT5G10625, AT5G10890, AT5G11020, AT5G11080, AT5G11130, AT5G11360, AT5G11370, AT5G11660, AT5G11960, AT5G11970, AT5G11990, AT5G12050, AT5G12450, AT5G13090, AT5G13210,
AT5G13250, AT5G13370, AT5G13560, AT5G13590, AT5G13770, AT5G14370, AT5G14390, AT5G14480, AT5G14495, AT5G14880, AT5G14940, AT5G15010, AT5G15300, AT5G15660, AT5G16030, AT5G16120, AT5G16230, AT5G16286, AT5G16450, AT5G16567, AT5G16590, AT5G16610, AT5G16880, AT5G17070, AT5G17073,
AT5G17190, AT5G17340, AT5G17570, AT5G17720, AT5G17730, AT5G17840, AT5G17847, AT5G17850, AT5G17960, AT5G18037, AT5G18260, AT5G18310, AT5G18400, AT5G18420, AT5G18460, AT5G18540, AT5G18550, AT5G18590, AT5G18650, AT5G18980, AT5G19090, AT5G19130, AT5G19172, AT5G19257, AT5G19700,
AT5G19740, AT5G19875, AT5G19900, AT5G19960, AT5G20260, AT5G20460, AT5G20600, AT5G20700, AT5G20810, AT5G20940, AT5G20950, AT5G21090, AT5G21105, AT5G21110, AT5G21535, AT5G21910, AT5G21950, AT5G21960, AT5G22090, AT5G22100, AT5G22150, AT5G22160, AT5G22210, AT5G22390, AT5G22555,
AT5G22620, AT5G22720, AT5G22850, AT5G22920, AT5G22930, AT5G22970, AT5G22990, AT5G23027, AT5G23110, AT5G23170, AT5G23212, AT5G23350, AT5G23360, AT5G23370, AT5G23380, AT5G23400, AT5G23430, AT5G23665, AT5G23760, AT5G23989, AT5G24190, AT5G24210, AT5G24220, AT5G24313, AT5G24320,
AT5G24460, AT5G24580, AT5G24600, AT5G24760, AT5G24870, AT5G24890, AT5G25050, AT5G25102, AT5G25210, AT5G25240, AT5G25280, AT5G25410, AT5G25500, AT5G25560, AT5G25590, AT5G25615, AT5G25754, AT5G25757, AT5G25770, AT5G25800, AT5G25820, AT5G26080, AT5G26090, AT5G26233, AT5G26286,
AT5G26330, AT5G26617, AT5G26620, AT5G26630, AT5G26710, AT5G26730, AT5G26770, AT5G26810, AT5G26848, AT5G27035, AT5G27220, AT5G27238, AT5G27603, AT5G27606, AT5G27690, AT5G27750, AT5G27810, AT5G27820, AT5G27850, AT5G27930, AT5G28040, AT5G28052, AT5G28225, AT5G28237, AT5G28280,
AT5G28300, AT5G28400, AT5G28465, AT5G28487, AT5G28500, AT5G28525, AT5G28535, AT5G28560, AT5G28600, AT5G28642, AT5G28662, AT5G28664, AT5G28720, AT5G28823, AT5G28830, AT5G28865, AT5G28880, AT5G28885, AT5G28886, AT5G28888, AT5G28894, AT5G28897, AT5G28950, AT5G29015, AT5G29030,
AT5G29550, AT5G29560, AT5G29624, AT5G29975, AT5G30490, AT5G30495, AT5G30584, AT5G31804, AT5G32410, AT5G32569, AT5G33260, AT5G33270, AT5G33280, AT5G33285, AT5G33330, AT5G33421, AT5G33432, AT5G34847, AT5G34849, AT5G34852, AT5G34871, AT5G34882, AT5G34930, AT5G34945, AT5G35110,
AT5G35111, AT5G35118, AT5G35130, AT5G35140, AT5G35207, AT5G35339, AT5G35341, AT5G35420, AT5G35525, AT5G35580, AT5G35601, AT5G35605, AT5G35610, AT5G35688, AT5G35732, AT5G35736, AT5G35737, AT5G35912, AT5G35914, AT5G35932, AT5G35945, AT5G36015, AT5G36080, AT5G36090, AT5G36160,
AT5G36200, AT5G36223, AT5G36226, AT5G36260, AT5G36297, AT5G36300, AT5G36903, AT5G36937, AT5G37017, AT5G37140, AT5G37250, AT5G37310, AT5G37473, AT5G37540, AT5G37560, AT5G37790, AT5G37880, AT5G37900, AT5G37930, AT5G37940, AT5G38000, AT5G38010, AT5G38037, AT5G38070, AT5G38080,
AT5G38170, AT5G38210, AT5G38212, AT5G38270, AT5G38310, AT5G38540, AT5G38570, AT5G38690, AT5G38760, AT5G38820, AT5G38930, AT5G38960, AT5G38975, AT5G38980, AT5G39205, AT5G39245, AT5G39380, AT5G39410, AT5G39471, AT5G39473, AT5G39540, AT5G39785, AT5G39850, AT5G39865, AT5G39870,
AT5G40000, AT5G40040, AT5G40130, AT5G40140, AT5G40250, AT5G40300, AT5G40316, AT5G40470, AT5G40620, AT5G40700, AT5G40710, AT5G40720, AT5G40750, AT5G40860, AT5G40920, AT5G40970, AT5G40980, AT5G41060, AT5G41180, AT5G41310, AT5G41380, AT5G41420, AT5G41605, AT5G41620, AT5G41710,
AT5G41750, AT5G41780, AT5G41800, AT5G42146, AT5G42190, AT5G42200, AT5G42210, AT5G42235, AT5G42250, AT5G42265, AT5G42360, AT5G42370, AT5G42405, AT5G42570, AT5G42610, AT5G42620, AT5G42640, AT5G42660, AT5G42825, AT5G42830, AT5G42895, AT5G42930, AT5G43066, AT5G43150, AT5G43200,
AT5G43790, AT5G43910, AT5G43960, AT5G44060, AT5G44080, AT5G44170, AT5G44306, AT5G44350, AT5G44390, AT5G44400, AT5G44418, AT5G44470, AT5G44565, AT5G44568, AT5G44572, AT5G44578, AT5G44585, AT5G44600, AT5G44680, AT5G44770, AT5G44820, AT5G44910, AT5G45000, AT5G45030, AT5G45190,
AT5G45200, AT5G45240, AT5G45310, AT5G45350, AT5G45480, AT5G45790, AT5G45950, AT5G46000, AT5G46080, AT5G46115, AT5G46120, AT5G46150, AT5G46170, AT5G46500, AT5G46550, AT5G46580, AT5G46610, AT5G46620, AT5G46710, AT5G46820, AT5G47050, AT5G47060, AT5G47070, AT5G47130, AT5G47150,
AT5G47160, AT5G47180, AT5G47430, AT5G47510, AT5G47610, AT5G47730, AT5G47928, AT5G47940, AT5G47950, AT5G47980, AT5G48020, AT5G48060, AT5G48110, AT5G48175, AT5G48290, AT5G48490, AT5G48500, AT5G48510, AT5G48515, AT5G48560, AT5G48610, AT5G48620, AT5G48630, AT5G48660, AT5G48675,
AT5G48710, AT5G48750, AT5G48800, AT5G48860, AT5G48970, AT5G48980, AT5G49100, AT5G49120, AT5G49152, AT5G49215, AT5G49250, AT5G49280, AT5G49320, AT5G49370, AT5G49435, AT5G49440, AT5G49465, AT5G49665, AT5G49700, AT5G49800, AT5G49850, AT5G49860, AT5G49900, AT5G49990, AT5G50010,
AT5G50011, AT5G50012, AT5G50050, AT5G50120, AT5G50130, AT5G50150, AT5G50340, AT5G50350, AT5G50460, AT5G50780, AT5G50801, AT5G50860, AT5G50900, AT5G51055, AT5G51195, AT5G51270, AT5G51320, AT5G51560, AT5G51670, AT5G51790, AT5G51812, AT5G51920, AT5G51930, AT5G52055, AT5G52280,
AT5G52430, AT5G52750, AT5G52770, AT5G52820, AT5G52840, AT5G52882, AT5G52901, AT5G53020, AT5G53030, AT5G53140, AT5G53410, AT5G53486, AT5G53570, AT5G53730, AT5G53740, AT5G53750, AT5G53790, AT5G53800, AT5G53830, AT5G54020, AT5G54067, AT5G54090, AT5G54210, AT5G54410, AT5G54661,
AT5G54720, AT5G54790, AT5G54850, AT5G54980, AT5G55100, AT5G55508, AT5G55530, AT5G55560, AT5G55650, AT5G55660, AT5G55830, AT5G55856, AT5G55860, AT5G56040, AT5G56200, AT5G56440, AT5G56530, AT5G56544, AT5G56570, AT5G56790, AT5G56840, AT5G56880, AT5G56890, AT5G56920, AT5G56990,
AT5G57010, AT5G57060, AT5G57070, AT5G57123, AT5G57126, AT5G57130, AT5G57150, AT5G57181, AT5G57330, AT5G57391, AT5G57400, AT5G57480, AT5G57625, AT5G57670, AT5G57710, AT5G57720, AT5G57840, AT5G58000, AT5G58100, AT5G58110, AT5G58120, AT5G58300, AT5G58330, AT5G58390, AT5G58495,
AT5G58610, AT5G58787, AT5G58900, AT5G59000, AT5G59020, AT5G59050, AT5G59110, AT5G59350, AT5G59360, AT5G59385, AT5G59390, AT5G59450, AT5G59470, AT5G59662, AT5G59770, AT5G59790, AT5G59990, AT5G60400, AT5G60430, AT5G60460, AT5G60670, AT5G60700, AT5G60710, AT5G60730, AT5G60750,
AT5G60945, AT5G61090, AT5G61330, AT5G61490, AT5G61997, AT5G62080, AT5G62150, AT5G62260, AT5G62420, AT5G62576, AT5G62580, AT5G62620, AT5G62660, AT5G62770, AT5G62780, AT5G62800, AT5G62820, AT5G62830, AT5G62890, AT5G62910, AT5G63230, AT5G63620, AT5G63905, AT5G64030, AT5G64190,
AT5G64341, AT5G64342, AT5G64343, AT5G64550, AT5G64552, AT5G64600, AT5G64650, AT5G64690, AT5G64710, AT5G65130, AT5G65170, AT5G65180, AT5G65207, AT5G65220, AT5G65250, AT5G65340, AT5G65470, AT5G65500, AT5G65575, AT5G65590, AT5G65660, AT5G65925, AT5G66440, AT5G66600, AT5G66658,
AT5G66817, AT5G66820, AT5G66950, AT5G67020, AT5G67090, AT5G67120, AT5G67265, AT5G67290, AT5G67350, AT5G67430, ATB BETA, ATB' DELTA, ATBETAFRUCT4, ATBRXL2, AtCDC48B, ATCES1, ATCRT1, ATCSLC08, ATCTH, ATE2F2, ATFP8, ATG12A, ATG18G, ATG8C, ATG8E,
ATH1, ATHB-15, ATHB13, AtIPCS2, ATK3, ATK4, ATL2, ATL3, ATL4, ATL43, ATL4H, ATL5, ATLIG4, ATM, ATM1, ATM2, ATML1, ATMPK13, ATMS1, ATMYC1, ATN1, ATPMEPCRD, ATRPAC42, ATRX, ATSDI1,
ATTPS6, AtVEX1, AUF1, AUG2, AUG4, AUG7, AUX1, AVA-P1, AVA-P2, AVA-P4, AVP1, AXR1, B ALPHA, B160, B70, B73, BAG1, BAG2, BAM1, BAM2, BAM3, BARS1, BAS1, BBX12, BBX15,
BBX18, BBX19, BBX21, BBX26, BCA6, BCP1, BEE1, BEH3, BEL10, BETA-OHASE 1, BETAG4, BG5, BGAL12, BGAL2, BGAL3, BGAL5, BGLU16, BGLU17, BGLU28, BGLU29, BGLU31, BGLU41, BGLU46, BG_PPAP, bHLH121,
BHLH92, BIGYIN, BIN2, BIP1, BIP2, BLH11, BLH2, BLH4, BLH5, BLH6, BLH7, BLT, BNQ2, BOB1, BON3, BOP1, BOR1, BOR4, BPA1, BPC3, BPM1, BR6OX2, BRC1, BRG1, BRG2,
BRI1, BRL1, BRL2, BRL3, BRS1, BRX, BRXL4, BSK5, BSK7, BSK8, BSL2, BST1, BT1, bZIP16, bZIP2, BZIP27, bZIP3, bZIP4, bZIP42, bZIP5, bZIP52, BZIP60, bZIP70, BZIP9, BZO2H3,
BZS1, C/VIF1, CAB2, CAD1, CALS1, CalS7, CAM1, CAM8, CASP, CAT2, CB5-C, CB5-D, CBL2, CBSX6, CCB1, CCB3, CcdA, CCH, CCP2, CCR1, CCT2, cdc2cAt, CDF1, CDF2, CDF3,
CDPK9, CDS4, CDS5, CDT1, CEL3, CER10, CER3, CGLD27, CH1, CHR34, CHR38, CHX18, CHX21, CHX24, CIA2, CID12, CID4, CID8, CID9, CIL, CIPK23, CIPK4, CIPK7, ckl5, CKS,
CKX5, CKX6, CKX7, CLA1, CLC-C, CLE11, CLE17, CLE18, CLE21, CLE22, CLE25, CLE4, CLE41, CLE42, CLE5, CLE7, CLE9, CLL2, CLO4, CLUB, CM1, CMPG1, CMPG2, CNBT1, CNGC14,
CNGC15, CNGC18, CNGC8, CNX1, COB, COI1, COL2, COL4, COL5, COL9, COP9, COPT3, COPT4, COR27, CP1, CPD, CPK13, CPK29, CPK30, CPR1, cPT9, CRC, CRF1, CRF10, CRF11,
CRF2, CRF3, CRF4, CRK1, CRK14, CRK3, CRK39, CRLK1, CRLK2, CRT1, CRY1, CRY2, CRY3, CSA1, CSD2, CSLA02, CSLA10, CSLA11, CSLC04, CSP3, CSR1, CTR1, CUC1, CUL2, CVP2,
CXE17, CXE5, CYCA2;3, CYCA2;4, CYCA3;3, CYCB1;5, CYCB3;1, CYCD2;1, CYCD3;1, CYCD3;3, CYCD4;1, CYCP4;1, CYCT1;1, CYP38, CYP51G1, CYP705A12, CYP705A13, CYP705A24, CYP705A32, CYP705A4, CYP706A1, CYP706A5, CYP708A2, CYP709B1, CYP710A3,
CYP715A1, CYP71A13, CYP71A16, CYP71A24, CYP71A27, CYP71B12, CYP71B18, CYP71B21, CYP72A15, CYP72C1, CYP735A2, CYP77B1, CYP78A8, CYP84A4, CYP86A4, CYP86A7, CYP86C2, CYP89A2, CYP94C1, CYP94D2, CYP96A1, CYP96A9, CYT1, CYTC-2, CZF1,
D27, D6PK, DA1, DAF1, DAG1, DAG2, DAR2, DAR3, DBP1, DCL1, DCL3, DCL4, DD18, ddf2, DDI1, DEG15, DEG6, DEK1, DEL1, DEL2, DELTA-OAT, DELTA-VPE, DFL1, DGK6, DHDPS1,
DIM1B, DIN10, DIN11, DIN9, DIR1, DL1C, DME, DML1, DMS11, DMT2, DOF2, DOF2.4, DOF4.3, DPB, DPBF2, DREB26, DREB2B, DRIP1, DRP4C, DSEL, DTA2, DUF 10, DUF9, DUR, DWF1,
DWF4, DXR, E12A11, EB1a, EBP, EBS3, ECA2, ECT11, ECT2, ECT3, ECT5, EDA11, EDA34, EDA40, eEF-1Bb1, EEL, EFE, EGL3, EHB1, EHD1, EHD2, EICBP.B, EIF4A-2, EIF4A1, EIF4E,
EIN2, EIN4, EIR1, ELF3, ELF4-L2, ELF4-L3, ELIP2, EMB1030, emb1067, emb1138, EMB1241, emb2731, emb2734, emb2746, EMB2759, EMB2763, EMB2785, EMB2794, EMB2795, EMB2816, EMB3105, EMB3108, EMB3123, EMB3144, EMB3147,
EME1A, EME1B, ENGase85B, ENODL18, ENODL20, ENODL5, ENODL9, ENT4, ENT6, EOL2, EPF2, EPS1, ERCC1, ERD2, ERD6, ERD7, ERF-1, ERF38, ERF4, ERF8, ERO2, Erv1, ESC, ESD4, ESE2,
ESE3, ESL1, ESR1, ET2, ETO1, EXGT-A3, EXL2, EXL4, EXL7, EXO70F1, EXO70H4, EXO70H5, EXPA10, EXPA14, EXPA15, EXPA8, EXPA9, EXPB1, EXPB3, EXT3, FAD2, FAD3, FAF1, FAF4, FAH1,
FANCM, FAP2, FAR5, FAR8, FAS1, FBA4, FBH2, FBW2, FC1, FD3, FED A, FH6, FIB2, FIB4, FKD1, FKF1, FLA14, FLA17, FLK, FLP, FLS3, FMA, FMO GS-OX4, FMO GS-OX5, FNR2,
FP3, FPF1, FRA3, FRD3, FRK1, FRO8, FRS10, FRS7, FRU, FRUCT5, FT, FTA, FTIP1, FTSZ2-2, FUR1, FUS3, FUT12, FUT2, FWA, FZR2, G6PD1, GA1, GA20OX1, GA20OX3, GA2OX4,
GA2OX6, GA2OX7, GA2OX8, GA3OX1, GAD3, GAE1, GAE4, GAE6, GAF1, GAI, GALS2, GALS3, GALT1, GASA4, GATA1, GATA11, GATA12, GATA13, GATA20, GATA27, GATA3, GATA4, GATA5, GATA7, GATL10,
GATL3, GATL5, GATL7, GAUT1, GBF6, GC1, GDU4, GDU6, GDU7, GEX1, GF14 PHI, GGT4, GH3.17, GH9B1, GH9B7, GH9B8, GH9C2, GH9C3, GID1A, GID1B, GID1C, GILT, GL3, GLK2, GLR1.3,
GLR2.2, GLR2.7, GLR3.6, GLTP2, GLU2, GLX1, GLX2-1, GLX2-5, GMI1, GNC, GolS3, GolS4, GONST1, GONST4, GOS12, GPAT3, GPAT6, GPK1, GPP1, GPX2, GRF11, GRF5, GRF6, GRF9, GRP17,
GRP5, GRP9, GRXC1, GRXS13, GS2, GSL03, GSL1, GSL11, GSL12, GSO1, GSR2, GSTF5, GSTU12, GSTU15, GSTU25, GSTU27, GSTU3, GSTU5, GSTU9, GT13, GTA2, GTC2, GTL1, GulLO6, GUS2,
HA1, HA11, HA3, HA6, HA8, HAB1, HAC2, HAI1, HAI3, HAK5, HAM1, HAM4, HAT1, HB-2, HB-3, HB-7, HB-8, HB16, HB17, HB2, HB21, HB23, HB25, HB32, HB33,
HB51, HCF106, HCF109, HCF136, HCF208, HD2C, HDA15, HDA7, HDG1, HDG10, HDG2, HDG3, HDG4, HDG8, HEMG2, HERK1, HEXO3, HINT 2, HIPP21, HIPP25, HIS4, HISN6B, HK1, HKT1, HL,
HLS1, HMA2, HMA4, HMG1, HMGB3, HMGS, HOL1, HON5, HRB1, HSF4, HSFB4, HSI2, HSL2, HSP17.4, HSP81-3, Hsp81.4, HSP91, HSPRO2, HTR11, HVA22A, HVA22D, HVA22E, HVA22H, HWS, HXK1,
HXK3, IAA13, IAA14, IAA15, IAA16, IAA18, IAA28, IAA9, IAGLU, IAR4, IBR5, ICE1, ICK3, ICK5, ICK6, ICL, ICS2, IDD1, IDD11, IDD14, IDD16, IDD5, IDD7, IDL4, IDN2,
IGMT2, IGMT4, ILA, ILL3, IP5PII, IPK1, IPK2a, IPT1, IPT2, IQD12, IQD13, IQD14, IQD16, iqd2, IQD22, IQD24, IQD25, IQD28, IQD30, iqd32, iqd33, IQD5, IRE1A, IRT3, IRX1,
IRX14, J3, J8, JAR1, JAZ10, JAZ11, JAZ7, JKD, JMJ18, JOSL, JR1, JRG21, KAC2, KAN, KAN2, KAN3, KCS12, KCS5, KCS8, KIN11, KINESIN-13A, KLCR2, KNAT2, KNAT3, KNAT5,
KNU, KRP2, KRP6, KT1, KUF1, KUP11, KUP5, KUP6, LAC1, LAC5, LAC8, LACS1, LACS3, LAS, LATE, LBD11, LBD16, LBD18, LBD38, LBD4, LBD8, LBO1, LCBK1, LCR, LCR12,
LCR13, LCR17, LCR19, LCR23, LCR24, LCR27, LCR29, LCR30, LCR36, LCR39, LCR40, LCR41, LCR42, LCR47, LCR5, LCR57, LCR63, LCR69, LCR7, LCR82, LCR84, LCR85, LD, LDL3, LEC2,
LEP, LHCB2.1, LHT1, LHT7, LOG1, LOG2, LOG3, LOG5, LOJ, LOL1, LOX3, LOX4, LOX5, LPP2, LPP3, LpxB, LQY1, LRL1, LRL2, LRR XI-23, LSH5, LSH7, LTI78, LTL1, LTP,
LUH, LUL3, LUL4, LURE1.2, LURE1.3, LYK3, M17, MAD2, MAKR2, MAKR3, MAKR4, MAKR5, MAM1, MAN1, MAP70-5, MAPKKK15, MAPKKK17, MAPKKK5, MAPKKK6, MAPKKK9, MAPR2, MBD13, MBD7, MBD9, MBF1C,
MCM2, MCM5, MCT1, MDAR4, MEE15, MEE25, MEE55, MEE62, MEE66, MEF21, MEMB11, MES11, MES12, MES14, MES15, MES17, MES3, MES7, MGP, MIF2, MIM, MIR159b, MIR160c, MIR161, MIR162b,
MIR164c, MIR165b, MIR166a, MIR166c, MIR166d, MIR166e, MIR166f, MIR167a, MIR168a, MIR169b, MIR169e, MIR169f, MIR169l, MIR173, MIR319a, MIR319b, MIR393b, MIR394a, MIR396a, MIR396b, MIR397a, MIR399a, MIR405a, MIR405b, MIR405d,
MIR407, MIR414, MIR417, MIR825, MIR839, MIR858a, MIR865, MIR866, MIR867, MIS12, MKK5, MKS1, ML1, MLO12, MLO13, MLO14, MLO8, MLO9, MLP168, MLP329, MMD1, MMZ3, MNS2, MOS11, MP,
MPK10, MPK7, MRD1, MSBP1, mSFC1, MSH5, MSL5, MSL6, MSRB1, MSRB8, MSRB9, MSS1, MT2A, MT2B, MTA, MTACP-1, mtACP2, MTM1, MTM2, MUB1, MUB4, MUR4, MYB100, MYB101, MYB102,
MYB105, MYB112, MYB113, MYB114, MYB116, MYB118, MYB14, MYB20, MYB22, MYB26, MYB27, MYB29, MYB305, MYB31, MYB34, MYB36, MYB3R2, MYB49, MYB51, MYB53, MYB55, MYB59, MYB61, MYB62, MYB68,
MYB7, MYB73, MYB77, MYB78, MYB79, MYB84, MYB86, MYB87, MYB9, MYB90, MYB96, MYC2, MYR1, NAC001, NAC005, NAC014, NAC028, NAC036, NAC038, NAC044, NAC046, NAC047, NAC050, NAC071, NAC074,
NAC075, NAC077, NAC083, NAC085, NAC088, NAC095, NAC101, NAC2, NAC3, NAC6, NADP-ME2, NADP-ME3, NAKR1, NAM, NAP1;3, NAT8, NCED3, NCED5, NdhT, NDL1, NEK2, NEK3, NEK5, NET1A, NET1B,
NET1C, NF-YA5, NF-YA6, NF-YA9, NF-YB3, NF-YB8, NF-YC11, NF-YC7, NF-YC8, NGA3, NGA4, NHL2, NHL25, NHX1, NIA2, NIC3, NIK1, NIK3, NIMIN-2, NIMIN1, NIP3;1, NIP4;2, NIP5;1, NIT3, NLA,
NP2, nPAP, NPC3, NPG1, NPH4, NPQ6, NRAMP2, NRPB3, NRPC2, NRPD1A, NRPD7, NRPE7, NRS/ER, NRT1.1, NRT1.5, NRT2.3, NSH5, NSP1, NTL9, NTT, NUC, NUDT4, NUDX25, NUDX27, OBP2,
OBP3, OEP7, OFP12, OFP16, OFP3, OFP7, OFP8, OFP9, OMT1, OPS, ORC5, ORP2A, ORP4C, ORTHL, OTP51, OVA4, OXP1, PA2, PAA1, PAB1, PAB8, PAC1, PAD3, PAE2, PAH1,
PAL3, PAO5, PAP1, PAP10, PAP17, PAP18, PAP19, PAP2, PAP20, PAP25, PAPS3, PARP1, PARVUS, PBC2, PBE1, PBL1, PBP1, PBS1, PBS3, PC1, PCN, PCR11, PDCB1, PDCB4, PDF2.1,
PDF2.5, PDLP1, PDLP6, PDLP7, PDV1, PECT1, PEI1, PELPK2, PEP, PEPC1, PERK1, PERK14, PERK15, PERK3, PERK8, PES1, PFA-DSP1, PFA-DSP2, PFK1, PFT1, PG1, PG2, PGDH, PGL1, PGM2,
PGP10, PGSIP1, PGSIP3, PHB, PHB3, PHO1;H1, PHOS32, PHR1, PHS2, PHT1;5, PHV, PHYA, PHYB, PHYE, PI, PI-4KBETA2, PIF7, PIL2, PIN1, PIN3, PIN6, PIP1;4, PIP2;5, PIP5K9, PIRL4,
PIT1, PK1B, PKR2, PLA-I{gamma}1, PLAT3, PLC8, PLIM2b, PLL1, PLL4, PLT1, PLT2, PMAT1, PME3, PME31, PME38, PME44, PMEPCRA, PMT6, POL, POLD4, POLGAMMA1, POLGAMMA2, POLH, POP2, POR C,
PP2-A14, PP2-A5, PP2-A7, PPC1, PPC3, PPC4, PPCK1, PPI2, pPLAIIIbeta, PPX2, PR-1-LIKE, PRA1.G2, PRAF1, PRB1, PRE5, PRF1, PROT1, PROT2, PRP2, PRP40B, PRR2, PRS, PRSL1, PRT1, PRX52,
PSAD-1, PSD3, PSKR2, PSL4, PSRP4, PSRP6, PSS1, PSY1R, PTF1, PTL, PTR1, PTR6, PUB12, PUB17, PUB23, PUB25, PUB8, PUB9, PUM1, PUM10, PUM11, PUM13, PUM7, PUM8, PUP11,
PUP19, PUP4, PUP5, PUX4, PXY, PYK10, PYL1, PYL12, PYL6, PYR1, QWRF2, QWRF4, RABG3A, RABG3B, RAC10, RAC2, RAC6, RAD23D, RAD51B, RAD9, RALFL22, RALFL26, RALFL4, RAN1, RanBPM,
RAP2.4, RAP2.6, RBL, RBL14, RBL2, RBOH F, RBP1, RBP45B, RBP47C, RCAR1, RCAR3, RD21A, REM22, REV, RFC1, RFC3, RFR1, RGF4, RGL2, RGP2, RGXT1, RHA1A, RHA1B, RHA2A, RHA3A,
RHA3B, RHB1A, RHD6, RHF2A, RHS17, RIC10, RIC2, RIN4, RING, RIP3, RIP4, RIP5, RKD4, RKL1, RKP, RLK4, RLP38, RLP44, RLP46, RLP56, RMA2, RMI1, RNS1, ROPGAP3, ROPGEF10,
ROPGEF13, ROPGEF14, ROPGEF3, ROS4, ROXY1, ROXY2, RPB5E, RPK1, RPK2, RPL, RPL12-B, RPN8A, RPP4, RPS17, RPS2, RPT2, RR12, RR2, RR21, RR24, RR3, RR5, RRP41, RRS1, RRTF1,
RS41, RSH2, RSL1, RSL4, RTFL10, RTFL2, RTFL3, RTFL7, RUL1, RUXF, RVE1, RXF12, SAC51, SAG20, SAG21, SAHH2, SARK, SAUR36, SAUR9, SBH1, SBT4.12, SC3, SCAB1, SCL1, SCL13,
SCL3, scpl10, scpl20, scpl23, scpl28, scpl31, scpl35, scpl44, SCPL45, SCPL9, SCRL9, SDE5, SDG25, SDG37, SDH4, SDR1, SDR2, SEC8, SECA2, SERK1, SERK2, SERK5, SETH6, SFP1, SGP2,
SGR5, SHI, SHM7, SHOT1, SHP1, SHW1, SHY2, SIB1, SIB2, SIGE, SIM, SK 11, SK3, SK4, SK8, SKS1, sks4, sks5, SKS6, SLD1, SLY2, SMO1-1, SMT2, SMZ, SNAP33,
SNF4, SNF7.2, SNOR77, SNRK2.3, SOB3, SOG1, SON1, SOS2, SOS3, SOS4, SP1L2, SP1L4, SPC98, SPDS1, SPDS2, SPH1, SPI, SPL, SPL10, SPL15, SPL7, SPPL2, SPS1F, SQE6, SQP2,
SR1, SRF7, SRF8, SRG1, SRP3, SRS3, SRS5, SS3, SSL1, ST4A, STI, STK, STM, STOP1, STP1, STP2, STP4, STP6, SUB1, SUC1, SUC2, SUC5, SULTR1;1, SULTR1;2, SULTR1;3,
SULTR3;4, SUP, SUR1, SUS1, SUS4, SUVH1, SUVH3, SUVH9, SUVR5, SVB, SWEET11, SWEET12, SWEET13, SWEET2, SWEET4, SWEET7, SWN, SYN4, SYP112, SYP72, SYTB, SYTD, TADA, TAF2, TAFII15,
TAP38, TBL14, TBL19, TBL23, TBL26, TBL32, TBL35, TBL39, TBL41, TBP1, TCH4, TCP16, TCP20, TCP3, TCP4, TCP8, TCP9, TCX2, TED4, TET14, TET5, TET7, TET8, TFIIB, TFL2,
TGA6, TGA7, TGA9, TGG2, TH7, TH8, THAS1, THY-1, TIC, TIFY8, TIM17-2, TIM44-2, TIM8, TINY2, TKPR2, TLL1, TLP1, TLP10, TLP11, TLP3, TMK1, TMKL1, TMT1, tny, TOC120,
TOC132, TOC34, TOC64-V, TOM20-3, TOM22-V, TOM3, TOPP4, TOR, TPD1, TPL, TPPD, TPPE, TPPF, TPPG, TPPH, TPPI, TPR1, TPR16, TPR2, TPR3, TPR9, TPS04, TPS10, TPS11, TPS2,
TPS5, TPS7, TRE1, TRM13, TRM15, TRM19, TRM21, TRM24, TRM25, TRM27, TRM31, TRM4, TRN2, TRY, TSA1, TSD2, TSF, TT16, TT5, TT7, TTL1, TUA1, TUB2, TUBG1, Tudor2,
TXR1, U1A, UBC25, UBC30, UBC31, UBC4, UBC6, UBL5, UBP1, UBP11, UBP16, UBP18, UBP1A, UBP20, UBP21, UBP23, UBP5, UBQ12, UBQ3, UCNL, UCP5, UFO, UGD3, UGE3, UGT72E1,
UGT78D3, UGT84B1, UMAMIT21, UMAMIT22, UMAMIT25, UMAMIT29, UMAMIT30, UMAMIT31, UMAMIT32, UMAMIT35, UMAMIT41, UMAMIT42, UMAMIT45, UMAMIT8, UNE10, UNE12, UNE16, UNE4, UPL4, UPS5, URH1, UTR2, UVR8, VAG2, VAL3,
VAM3, VAR1, VEL1, VEL2, VGDH1, VGDH2, VHA-A2, VLN2, VLN4, VND1, VPS11, VPS15, VPS28-1, VPS34, VPS41, WAG1, WAT1, WDR5a, WES1, WIH1, WIP3, WNK1, WNK9, WOL, WOX1,
WOX12, WOX13, WOX14, WOX4, WOX5, WOX8, WPP1, WPP2, WRI1, WRI4, WRKY14, WRKY15, WRKY17, WRKY18, WRKY20, WRKY21, WRKY25, WRKY27, WRKY28, WRKY30, WRKY32, WRKY35, WRKY39, WRKY4, WRKY47,
WRKY59, WRKY60, WRKY61, WRKY64, WRKY65, WRKY7, WRKY70, WRKY75, WRKY8, WRKY9, XBAT31, XCT, XGD1, XIF, XIG, XIP1, XND1, XRCC2, XRCC4, XRI1, XTH10, XTH15, XTH16, XTH26, XTH28,
XTH29, XTH30, XTH7, XTH8, XTH9, XYL1, XYL4, YAB3, YSL1, YSL8, YUC3, YUC5, YUC6, YUC9, ZAT6, ZF14, ZFP10, ZFP4, ZIF1, ZIFL2, ZIP3, ZIP7, ZPR1, ZPR3, ZPR4,
ZTL, ZW2
